Organism: Homo sapiens
Source: Gene Ontology annotations
Aspect: molecular function
Evidence codes: IBA biological aspect of ancestor; IDA direct assay; IEA electronic annotation; NAS non-traceable author statement

Genes annotated directly (2):
- PTGDR: enables, NAS PMID:7642548; IEA; IBA
- PTGDR2: enables, IDA PMID:11208866; IBA; IEA

GO term: prostaglandin D receptor activity
Combining with prostaglandin D (PGD(2)) to initiate a change in cell activity.
Identifier: GO:0004956
Synonyms: PGD(2) receptor activity
Parent terms: is a prostaglandin receptor activity
